sensitive to EPC
Schizosaccharomyces pombe, PomBase single-locus phenotype annotations

A phenotype observed in the vegetative growth phase of the life cycle in which cells show increased sensitivity to ethyl N-phenylcarbamate (EPC). Cells stop growing (and may die) at a concentration of EPC that allows wild type cells to grow.

Identifier: FYPO:0003021
Synonyms: hypersensitive to EPC; sensitive to EPC during vegetative growth; sensitive to ethyl N-phenylcarbamate
Parent terms: is a increased sensitivity to chemical during vegetative growth

Genes whose perturbation gives this phenotype (1):
- nda2 (tubulin alpha 1): nda2-KM52 (unknown, Not assayed or wild type, cell growth assay) PMID:6887245
